Organism: Homo sapiens
Source: Enrichr library BioPlex 2017
Set type: proteins that physically interact with the named protein or belong to its complex
Resource: http://bioplex.hms.harvard.edu/

Genes (101):
DDX21, GTPBP4, SREK1, KNOP1, TUBA8, NIP7, ZNF2, RRP8, H1-4, PUM3, RPL3, DKC1, RPL36AL, RPS3A, ZNF512, REXO4, BRIX1, ZC3HAV1, RPL36, RPF1, GLYR1, NPM1, NOC3L, ZFP62, CNBP,
CEBPZ, NSA2, SART3, RPL4, TTF1, NOP56, RPL5, TAF1C, BUD13, H2AC21, NUCLEOLIN, DDX24, GPATCH4, PPAN, TAF1A, RBM28, NSD2, LYAR, RPL23A, MPHOSPH10, RPL8, UTP3, FTSJ3, MYEF2, RPL18A,
MACROH2A2, RPL15, RPL7A, MDM2, RPL32, RPLP0, DDX31, DDX27, CCDC137, IMP4, UTP23, RPL30, DDX56, RPL10A, WDR46, FYTTD1, CDK12, RBM34, TENT4B, RPL26, EBNA1BP2, RPL18, RPLP2, FAM199X, RBBP5,
ZC3H10, PPAN-P2RY11, STAU1, ZNF22, STAU2, CENPN, MYBBP1A, RSL24D1, RPL27, DHX30, PAK1IP1, RPL13, GAR1, RPF2, DDX10, GNL2, RPL6, NOP53, RPL29, SURF6, RRS1, RPL7L1, NOP2, RPS24, RPS8,
RPL26L1

Gene list: RPL37A
